Organism: Homo sapiens
Source: Harmonizome dataset GeneRIF Biological Term Annotations
Set type: biological term
Association: gene-biological term associations from literature-supported statements describing functions of genes
Measurement: association by literature curation

Genes (91):
CDH1, ATM, TFDP3, RBP1, DNMT1, TP53BP2, MYCN, HOXB13, CHEK1, PCNA, BMP2, TNFSF11, SOCS3, E2F2, CCND3, MIR20A, PIN1, MYC, BRD2, ESR2, AKT1, DHFR, E2F1, TP73, ISYNA1,
GMCL1, SMAD7, PLK4, RB1, CDKN2C, CDKN1A, FOXK1, MIR106B, TFDP1, CDKN2A, GATA1, SKP2, CCNE2, USP37, TERT, GSK3B, YY1, SP3, FBXO5, MAP3K20, CDK2, SP1, JUN, CCND1, MAPK14,
AR, E2F6, E2F8, TGFB1, NRG1, DEK, MIR16-1, PCSK6, MIR34A, CCNE1, MDM4, E2F7, NRIP1, LAMTOR5, CCNB1, ASF1A, MIR15A, DBF4, E2F4, NPAT, CDKN1B, MDM2, RBL1, KPNB1, MYB,
TOPBP1, UHRF2, ASF1B, TFE3, ZNF33A, TMPO, E2F3, MIR17, PPM1D, MAP3K5, PPP1R13B, TP53, PA2G4, KPNA2, FOXM1, LIN9

Gene list: e2f
